Gene group: Complement system
Species: Homo sapiens
Database: HGNC gene groups
Description: The complement system helps or 'complements' the ability of antibodies and phagocytic cells to clear pathogens from an organism. It is part of the immune system called the innate immune system that is not adaptable and does not change over the course of an individual's lifetime. However, it can be recruited and brought into action by the adaptive immune system. The complement system consists of a number of small proteins found in the blood, in general synthesized by the liver, and normally circulating as inactive precursors (pro-proteins). When stimulated by one of several triggers, proteases in the system cleave specific proteins to release cytokines and initiate an amplifying cascade of further cleavages. The end-result of this activation cascade is massive amplification of the response and activation of the cell-killing membrane attack complex. Over 30 proteins and protein fragments make up the complement system, including serum proteins, serosal proteins, and cell membrane receptors. They account for about 5% of the globulin fraction of blood serum and can serve as opsonins.
Identifier: HGNC group 492
Child terms with annotated genes: Complement system activation components (27); Complement system regulators and receptors (29); Membrane Attack complex (MAC) (7)

Complement system activation components (27):
C1QA, C1QB, C1QC, C1R, C1S, C2, C3, C4A, C4B, C5, C6, C7, C8A, C8B, C8G, C9, CFB, CFD, CFP, COLEC10, COLEC11, FCN1, FCN2, FCN3, MASP1,
MASP2, MBL2

Complement system regulators and receptors (29):
CLU, CR2, ELANE, ITGAM, C4BPB, ITGAX, CFHR1, CSMD1, CSMD3, CFHR3, CFI, F2, C5AR1, CD55, C4BPA, CD93, VTN, CSMD2, ITGB2, CD46, VSIG4, CR1, CFHR4, SERPING1, CFH,
C3AR1, CD59, CFHR5, CFHR2

Membrane Attack complex (MAC) (7):
C6, C8A, C7, C9, C5, C8B, C8G
